GO term: negative regulation of Golgi to plasma membrane protein transport
Species: Bos taurus
Database: Gene Ontology annotations
Description: Any process that stops, prevents, or reduces the frequency, rate or extent of the transport of proteins from the Golgi to the plasma membrane.
Identifier: GO:0042997
Synonyms: down regulation of Golgi to plasma membrane protein transport; down-regulation of Golgi to plasma membrane protein transport; downregulation of Golgi to plasma membrane protein transport
Parent terms: is a regulation of Golgi to plasma membrane protein transport; is a negative regulation of protein transport; is a negative regulation of protein localization to plasma membrane
Regulates: negatively regulates Golgi to plasma membrane protein transport
Aspect: biological process
Evidence codes: IBA biological aspect of ancestor; IEA electronic annotation; ISS sequence or structural similarity

Genes annotated directly (5):
- CSK (C-terminal Src kinase): involved in, IEA
- LYPLA1 (lysophospholipase 1): involved in, IBA
- ALDH7A1 (aldehyde dehydrogenase 7 family member A1): involved in, ISS
- G3MWX2: involved in, IBA
- PKDCC (protein kinase domain containing, cytoplasmic): involved in, IEA
